LZTR1 (Homo sapiens): relations recorded in curated interaction databases

LZTR1 interacts with AATF (IntAct/BioGRID) [PMID 20211142]; ACTN3 (BioGRID) [PMID 33961781]; AIFM3 (IntAct/BioGRID) [PMID 28514442, 33961781]; ANKRD53 (IntAct/BioGRID) [PMID 20211142]; ASB12 (IntAct/BioGRID) [PMID 20211142]; ATP2A3 (BioGRID) [PMID 33961781]; BMPR1B (BIND/HPRD) [PMID 15761153]; BRD3 (BioGRID) [PMID 31753913]; CAND1 (BioGRID) [PMID 30442762]; CAPN2 (BioGRID) [PMID 33961781]; CEBPZ (IntAct/BioGRID) [PMID 20211142]; CHAF1A (IntAct/BioGRID) [PMID 20211142]; CHMP1B (BioGRID) [PMID 30442762]; CKB (BioGRID) [PMID 30442762]; CKM (BioGRID) [PMID 33961781]; CLIC1 (BioGRID) [PMID 30442762]; CNOT6L (IntAct/BioGRID) [PMID 20211142]; CUL3 (IntAct/BioGRID) [PMID 21145461, 30442762, 30442766, 30481304, 30872527, 34878901]; CUL4A (BioGRID) [PMID 36688959]; DDX6 (BioGRID) [PMID 30442762]; DNAJC6 (BioGRID) [PMID 28675297, 33961781]; E2F8 (IntAct/BioGRID) [PMID 20211142]; EHMT1 (IntAct/BioGRID) [PMID 20211142]; EIF4A3 (IntAct/BioGRID) [PMID 28514442, 33961781]; FANK1 (IntAct/BioGRID) [PMID 20211142].
LZTR1 interacts with GABARAPL2 (IntAct/BioGRID) [PMID 32296183]; GOLGA1 (BioGRID) [PMID 30481304]; GOLGA2 (BioGRID) [PMID 30481304]; HCLS1 (IntAct/BioGRID) [PMID 20211142]; HDAC4 (IntAct/BioGRID) [PMID 20211142]; HNF4A (BIND) [PMID 14988562]; HRAS (IntAct/BioGRID) [PMID 30194290, 30442762, 30442766, 30481304, 30639242, 31337872]; IFI16 (BioGRID) [PMID 25693804]; IKBKG (IntAct/BioGRID) [PMID 20211142]; KBTBD4 (IntAct/BioGRID) [PMID 28514442, 33961781]; KDM2B (IntAct/BioGRID) [PMID 20211142]; KRAS (IntAct/BioGRID) [PMID 30194290, 30442762, 30442766, 30872527, 31337872, 34079125]; L3MBTL3 (IntAct/BioGRID) [PMID 20211142]; LGALS7 (BioGRID) [PMID 33961781]; LGALS7B (BioGRID) [PMID 33961781]; LIMS1 (BioGRID) [PMID 30442762]; MAP1LC3B (BioGRID) [PMID 30442766]; MAX (BIND) [PMID 12808131]; MCM3 (IntAct/BioGRID) [PMID 20211142]; MED16 (IntAct/BioGRID) [PMID 20211142]; MED7 (IntAct/BioGRID) [PMID 20211142]; MRAS (BioGRID) [PMID 30872527, 31337872]; MYBL2 (IntAct/BioGRID) [PMID 20211142]; MYC (BIND) [PMID 12808131]; MYH1 (BioGRID) [PMID 33961781].
LZTR1 interacts with MYH13 (BioGRID) [PMID 33961781]; MYH4 (BioGRID) [PMID 33961781]; MYH6 (BioGRID) [PMID 33961781]; MYH7 (BioGRID) [PMID 33961781]; MYH8 (BioGRID) [PMID 33961781]; NCK2 (IntAct/BioGRID) [PMID 26186194, 28514442, 33961781]; NF1 (BioGRID) [PMID 30442766]; NR1H3 (IntAct/BioGRID) [PMID 20211142]; NRAS (IntAct/BioGRID) [PMID 30194290, 30442762, 30442766, 30639242, 31337872]; NUAK2 (IntAct/BioGRID) [PMID 28514442, 33961781]; NUDT12 (IntAct/BioGRID) [PMID 26186194, 28514442, 33961781]; PAPOLG (IntAct/BioGRID) [PMID 20211142]; PARD3B (BioGRID) [PMID 33961781]; PARP1 (IntAct/BioGRID) [PMID 20211142]; PLSCR1 (BioGRID) [PMID 30442762]; PNMA6A (BioGRID) [PMID 33961781]; POLR1B (IntAct/BioGRID) [PMID 20211142]; POLR2B (IntAct/BioGRID) [PMID 20211142]; POLR2E (IntAct/BioGRID) [PMID 20211142]; PPP1CB (BioGRID) [PMID 30368668]; PRPSAP2 (IntAct/BioGRID) [PMID 28514442, 33961781]; PTPN9 (IntAct/BioGRID) [PMID 27432908, 27880917, 33961781]; PYGM (BioGRID) [PMID 33961781]; RAF1 (BioGRID) [PMID 30368668, 30442766]; RAI1 (IntAct/BioGRID) [PMID 20211142].
LZTR1 interacts with RERE (IntAct/BioGRID) [PMID 20211142]; RIT1 (IntAct/BioGRID) [PMID 28514442, 30872527, 33961781]; RIT2 (IntAct/BioGRID) [PMID 26186194, 28514442, 33961781]; RUVBL1 (IntAct/BioGRID) [PMID 20211142]; SCMH1 (IntAct/BioGRID) [PMID 20211142]; SCYL2 (BioGRID) [PMID 30442762]; SHOC2 (BioGRID) [PMID 30368668]; SLC44A1 (BioGRID) [PMID 30442762]; SND1 (IntAct/BioGRID) [PMID 20211142]; SP100 (IntAct/BioGRID) [PMID 20211142]; SREBF2 (IntAct/BioGRID) [PMID 20211142]; SSX4 (IntAct/BioGRID) [PMID 20211142]; SSX4B (IntAct/BioGRID) [PMID 20211142]; STAT1 (IntAct/BioGRID) [PMID 20211142]; SUGP2 (IntAct/BioGRID) [PMID 20211142]; TAF1 (BIND) [PMID 12808131]; TAF11 (IntAct/BioGRID) [PMID 20211142]; TBX2 (IntAct/BioGRID) [PMID 20211142]; TCF19 (IntAct/BioGRID) [PMID 20211142]; TFAP2B (IntAct/BioGRID) [PMID 20211142]; TOP3B (BioGRID) [PMID 35748872]; TRIM5 (IntAct/BioGRID) [PMID 20211142]; TRIM72 (BioGRID) [PMID 33961781]; TUBGCP4 (IntAct/BioGRID) [PMID 19060904, 29892012]; TXN (BioGRID) [PMID 30442762].
LZTR1 interacts with UBE2O (IntAct/BioGRID) [PMID 28514442, 33961781]; VPS4A (BioGRID) [PMID 30442762]; VTA1 (BioGRID) [PMID 30442762]; WDFY3 (BioGRID) [PMID 33961781]; WWP1 (IntAct/BioGRID) [PMID 20211142]; ZBTB1 (IntAct/BioGRID) [PMID 20211142]; ZNF137P (BioGRID) [PMID 20211142]; ZNF175 (IntAct/BioGRID) [PMID 20211142]; ZNF451 (IntAct/BioGRID) [PMID 20211142]; ZNF490 (IntAct/BioGRID) [PMID 20211142]; ZNF584 (IntAct/BioGRID) [PMID 20211142]; ZNF714 (IntAct/BioGRID) [PMID 20211142]; ZZZ3 (IntAct/BioGRID) [PMID 20211142].